Organism: Bos taurus
Source: Gene Ontology annotations
Aspect: biological process
Evidence codes: ISS sequence or structural similarity

Genes annotated directly (1):
- AFG3L2 (AFG3 like matrix AAA peptidase subunit 2): involved in, ISS

GO term: cellular response to glutathione
Any process that results in a change in state or activity of a cell (in terms of movement, secretion, enzyme production, gene expression, etc.) as a result of a glutathione stimulus.
Identifier: GO:0072753
Parent terms: is a response to glutathione; is a cellular response to nitrogen compound; is a cellular response to oxygen-containing compound
